Organism: Homo sapiens
Source: Probes & Drugs

Targets (8):
- MEN1 (menin 1): biochemical pActivity 4.55
- MAPT (microtubule associated protein tau): biochemical pActivity 4.53
- FFP: biochemical pActivity 4.8
- NPSR1 (neuropeptide S receptor 1): biochemical pActivity 4.8
- KMT2A (lysine methyltransferase 2A): biochemical pActivity 4.55
- RAB9A (RAB9A, member RAS oncogene family): biochemical pActivity 6.55
- NPC1 (NPC intracellular cholesterol transporter 1): biochemical pActivity 6.3
- LMNA (lamin A/C): biochemical pActivity 4.65

Compound: PD226300
